Organism: Homo sapiens
Source: miEAA, GO Annotations indirect mature

microRNAs (19):
hsa-let-7c-5p, hsa-miR-5572, hsa-miR-6760-3p, hsa-miR-6855-5p, hsa-miR-1304-3p, hsa-miR-1208, hsa-miR-6819-5p, hsa-miR-4691-5p, hsa-miR-203a-5p, hsa-miR-4318, hsa-miR-3170, hsa-miR-6737-5p, hsa-miR-6749-3p, hsa-miR-5193, hsa-miR-141-5p, hsa-miR-92a-1-5p, hsa-miR-6792-3p, hsa-miR-660-3p, hsa-miR-6812-5p

microRNA set: regulation of vitamin D receptor signaling pathway (GO:0070562)
